Organism: Homo sapiens
Source: miEAA, miRBase Seed family mature

microRNAs (1):
- hsa-miR-378g

microRNA set: CUGGGCU
